Organism: Mus musculus
Source: DIANA-TarBase v9

Targets supported by HITS-CLIP (2):
Spag9, Ywhae

microRNA: mmu-miR-7039-3p
